# SW48 LARGE INTESTINE TenPx07

Organism: Homo sapiens
Source: Enrichr library CCLE Proteomics 2020
Set type: proteins with high abundance in a cell line or tissue by mass spectrometry
Resource: https://portals.broadinstitute.org/ccle

Genes (236):
LRRC31 GPATCH3 RRN3 SRRM2 SLC7A6OS PTPN21 WDR36 E2F3 ORC1 IL17RD SORD TMPO L2HGDH POLR1A PLEKHG4B SMAGP USP46 DCAF1 POTEI LRP8 CAPN13 WRN LARGE2 KDR CCNT2
ANKRD24 CHRNE PRSS1 SLC43A1 BAG5 PTPN14 NRDE2 DUOX1 BLTP3A ZFP90 EVI5L EXOG TPGS1 SPIN3 TYW3 PPP4C LANCL1 RBM28 EPHA1 SLC1A5 AARS2 IGFN1 SLC2A1 MSTN PSMB5
SRD5A1 TNFSF9 TRAP1 CALHM2 NISCH PRDM15 PDE12 AXIN2 TRIM39 ZC3H7B FAM3D EIF2D ADCK2 PLEKHJ1 HLCS USP7 UNC119 PIWIL2 EEF1AKMT2 PSMB6 FLCN ANO2 PEX10 ZDHHC24 TCHH
CHST2 EVI5 NOC4L RTTN ULK3 CPOX EIF3K ZNF121 SSRP1 NBEA RPL22L1 TANC1 GTF2IRD2B TBX1 LRFN3 AMMECR1L LYRM9 MUTYH TONSL OXR1 TRIM41 RTEL1 NOM1 C6orf141 OFD1
BAP1 ZNF335 HPGD ASNS DIS3L AFG2B MEPCE SI ATF6 UBP1 MLXIPL FAM184B INTS6L THEMIS ANKRD35 FBXL19 TXNRD3 ALKBH2 PWP2 ZBTB21 RFC5 CEP295 MTHFD1 ABO ADGRE2
TECPR2 TRAF3 ASPHD2 FBN3 POLR1C SLC22A17 MAP3K21 DNAH1 NPM3 REV1 TTC3 TET1 LYAR WDR3 PDILT QTRT1 SLC7A8 CDX1 ST6GALNAC1 XYLT2 MYL11 PPP4R3A GFOD2 LGALS8 CDK5RAP3
JAK3 WDR73 GJB2 SDK2 KDM4D ITGA2B KHK PRAM1 ZNF70 MED12L METTL14 INPP5E LETM1 LRRN1 KCNK6 EPHB6 HSP90AB3P FDXR BUD23 PPP1R35 MAOB DGLUCY FANCG POM121 FBXL4
EIF4E2 FMO5 COQ6 FAM120B METTL3 ANO9 NOG PISD NEB MON1A BYSL DFFB NOXO1 ATG14 SERAC1 NCCRP1 GAL3ST2 LSM11 RPUSD1 BRF1 NINL CD36 FECH ERICH1 TMEM141
CPNE7 THSD1 UBE3A IBA57 PPP4R2 LRRC4B SLC25A26 EPM2A ARHGAP8 C6orf136 BMP4 ITGAM FBXW2 HIF1AN METTL16 CBX6 IGSF9 MACROD1 DGKQ CEP350 UVSSA IQCB1 TADA1 HSPA4L ZNF394
GUCY1A1 ENTPD2 TADA2B NEIL1 DHX34 NPEPL1 CABLES2 SUPT16H RNGTT CRB3 TRIM26
